Set: TG(20:3n6/22:4(7Z,10Z,13Z,16Z)/20:4(8Z,11Z,14Z,17Z))
Species: Homo sapiens
Database: Harmonizome dataset HMDB Metabolites of Enzymes
Link: http://www.hmdb.ca/metabolites/HMDB53912
Set type: metabolite
Association: protein-metabolite associations by manual literature curation
Measurement: association by literature curation

Genes (34):
- DGAT1 (diacylglycerol O-acyltransferase 1)
- P4HB (prolyl 4-hydroxylase subunit beta)
- CES1 (carboxylesterase 1)
- APOE (apolipoprotein E)
- PLB1 (phospholipase B1)
- LIPG (lipase G, endothelial type)
- LIPE (lipase E, hormone sensitive type)
- CPT1B (carnitine palmitoyltransferase 1B)
- PNPLA3 (patatin like domain 3, 1-acylglycerol-3-phosphate O-acyltransferase)
- SLC27A1 (solute carrier family 27 member 1)
- MOGAT1 (monoacylglycerol O-acyltransferase 1)
- LPL (lipoprotein lipase)
- MOGAT3 (monoacylglycerol O-acyltransferase 3)
- LIPF (lipase F, gastric type)
- PNLIPRP1 (pancreatic lipase related protein 1)
- DGAT2 (diacylglycerol O-acyltransferase 2)
- APOC3 (apolipoprotein C3)
- PNLIPRP2 (pancreatic lipase related protein 2 (gene/pseudogene))
- PNPLA4 (patatin like domain 4, phospholipase and triacylglycerol lipase)
- CPT1A (carnitine palmitoyltransferase 1A)
- APOA1 (apolipoprotein A1)
- CEL (carboxyl ester lipase)
- MTTP (microsomal triglyceride transfer protein)
- MOGAT2 (monoacylglycerol O-acyltransferase 2)
- APOA5 (apolipoprotein A5)
- APOB (apolipoprotein B)
- CPT2 (carnitine palmitoyltransferase 2)
- LIPC (lipase C, hepatic type)
- PNLIP (pancreatic lipase)
- CETP (cholesteryl ester transfer protein)
- LIPA (lipase A, lysosomal acid type)
- MGLL (monoglyceride lipase)
- APOA4 (apolipoprotein A4)
- CD36 (CD36 molecule (CD36 blood group))
